Phenotype: abolished protein localization to pericentric heterochromatin during meiosis II
Species: Schizosaccharomyces pombe
Database: PomBase single-locus phenotype annotations
Description: A cell phenotype in which the localization of a protein to pericentric heterochromatin is abolished during the second meiotic nuclear division.
Identifier: FYPO:0007649
Synonyms: abolished protein localization to centromeric heterochromatin during meiosis II; abolished protein localization to nuclear centromeric heterochromatin during meiosis II; abolished protein localization to pericentric heterochromatin during second meiotic nuclear division
Parent terms: is a abnormal protein localization to pericentric heterochromatin

Genes whose perturbation gives this phenotype (1):
- sgo1 (shugoshin Sgo1): sgo1delta (deletion, cell growth assay) PMID:14730319
